microRNA set: NOL4
Species: Homo sapiens
Database: miEAA, miRTarBase mature

microRNAs (8):
hsa-miR-4776-3p hsa-miR-129-5p hsa-miR-181a-5p hsa-miR-335-5p hsa-miR-3972 hsa-miR-4755-3p hsa-miR-1202 hsa-miR-5006-5p
